# Gap junction degradation

Organism: Homo sapiens
Source: Harmonizome dataset Reactome Pathways 2014
Set type: pathway

Genes (10):
AP2M1, CLTA, CLTB, CLTC, CLTCL1, DAB2, DNM1, DNM2, GJA1, MYO6

Link: http://www.reactome.org/PathwayBrowser/#/R-HSA-190873
